# rna export from nucleus

Organism: Homo sapiens
Source: Harmonizome dataset GO Biological Process Annotations 2015
Set type: biological process

The directed movement of RNA from the nucleus to the cytoplasm. (Gene Ontology, GO_0006405)

Genes (76):
- SRSF2 (serine and arginine rich splicing factor 2)
- EIF5A (eukaryotic translation initiation factor 5A)
- SRSF6 (serine and arginine rich splicing factor 6)
- U2AF2 (U2 small nuclear RNA auxiliary factor 2)
- XPO5 (exportin 5)
- UPF3B (UPF3B regulator of nonsense mediated mRNA decay)
- THOC1 (THO complex subunit 1)
- CDC40 (cell division cycle 40)
- POLR2D (RNA polymerase II subunit D)
- ALYREF (Aly/REF export factor)
- SRSF1 (serine and arginine rich splicing factor 1)
- SRSF5 (serine and arginine rich splicing factor 5)
- RPSA (ribosomal protein SA)
- POLDIP3 (DNA polymerase delta interacting protein 3)
- BUD13 (BUD13 spliceosome associated protein)
- SRSF11 (serine and arginine rich splicing factor 11)
- PHAX (phosphorylated adaptor for RNA export)
- SMG6 (SMG6 nonsense mediated mRNA decay factor)
- FYTTD1 (forty-two-three domain containing 1)
- NXF1 (nuclear RNA export factor 1)
- NXF3 (nuclear RNA export factor 3)
- GLE1 (GLE1 RNA export mediator)
- RAE1 (ribonucleic acid export 1)
- RBM8A (RNA binding motif protein 8A)
- ALKBH5 (alkB homolog 5, RNA demethylase)
- UPF1 (UPF1 RNA helicase and ATPase)
- SLBP (stem-loop histone mRNA binding protein)
- TPR (translocated promoter region, nuclear basket protein)
- THOC2 (THO complex subunit 2)
- DDX39A (DExD-box helicase 39A)
- SRSF4 (serine and arginine rich splicing factor 4)
- NUP93 (nucleoporin 93)
- SRSF9 (serine and arginine rich splicing factor 9)
- NCBP2 (nuclear cap binding protein subunit 2)
- CPSF3 (cleavage and polyadenylation specific factor 3)
- SRSF7 (serine and arginine rich splicing factor 7)
- AGFG1 (ArfGAP with FG repeats 1)
- EIF4E (eukaryotic translation initiation factor 4E)
- SMG5 (SMG5 nonsense mediated mRNA decay factor)
- THOC6 (THO complex subunit 6)
- CHTOP (chromatin target of PRMT1)
- DDX25 (DEAD-box helicase 25)
- NXF5 (nuclear RNA export factor 5)
- DHX38 (DEAH-box helicase 38)
- THOC7 (THO complex subunit 7)
- SRRM1 (serine and arginine repetitive matrix 1)
- NUP133 (nucleoporin 133)
- ZC3H3 (zinc finger CCCH-type containing 3)
- NUP214 (nucleoporin 214)
- SRSF10 (serine and arginine rich splicing factor 10)
- RNPS1 (RNA binding protein with serine rich domain 1)
- NOL6 (nucleolar protein 6)
- CPSF2 (cleavage and polyadenylation specific factor 2)
- NCBP1 (nuclear cap binding protein subunit 1)
- SMG1 (SMG1 nonsense mediated mRNA decay associated PI3K related kinase)
- THOC5 (THO complex subunit 5)
- NXT1 (nuclear transport factor 2 like export factor 1)
- NUP107 (nucleoporin 107)
- SMG7 (SMG7 nonsense mediated mRNA decay factor)
- XPOT (exportin for tRNA)
- PABPN1 (poly(A) binding protein nuclear 1)
- HHEX (hematopoietically expressed homeobox)
- HNRNPA1 (heterogeneous nuclear ribonucleoprotein A1)
- DDX39B (DExD-box helicase 39B)
- NUP160 (nucleoporin 160)
- CPSF1 (cleavage and polyadenylation specific factor 1)
- ENY2 (ENY2 transcription and export complex 2 subunit)
- UPF2 (UPF2 regulator of nonsense mediated mRNA decay)
- SRSF3 (serine and arginine rich splicing factor 3)
- TSC1 (TSC complex subunit 1)
- DDX19B (DEAD-box helicase 19B)
- THOC3 (THO complex subunit 3)
- ZC3H11A (zinc finger CCCH-type containing 11A)
- NUP155 (nucleoporin 155)
- MAGOH (mago homolog, exon junction complex subunit)
- SARNP (SAP domain containing ribonucleoprotein)

Link: http://amigo.geneontology.org/amigo/term/GO:0006405
